Organism: Drosophila melanogaster
Source: TFLink, small- and large-scale evidence

Targets (18):
- ey (eyeless)
- Asator (asator)
- Zip102B (Zinc/iron regulated transporter-related protein 102B)
- CG31998 (uncharacterized protein)
- CG32017 (uncharacterized protein)
- HmgZ (HMG protein Z)
- CG31998-RA
- CIA30 (Complex I intermediate-associated protein, 30 kDa)
- Mitf (mitf)
- anne (anne boleyn)
- CaMKII (Calcium/calmodulin-dependent protein kinase II)
- Chro (Chromator)
- pan (pangolin)
- Kif3C (Kinesin family member 3C)
- Ssl1 (Suppressor of stem-loop mutation)
- PIP4K (Phosphatidylinositol 5-phosphate 4-kinase)
- Rnf11 (Ring finger protein 11)
- lgs (legless)

Transcription factor: CG2120-RA (uncharacterized protein)
